spermatogenic failure 52
Xenopus laevis, Alliance of Genome Resources disease annotations

A spermatogenic failure that is characterized by non-obstructive azoospermia resulting from meiotic arrest at the spermatocyte stage that has material basis in homozygous or compound heterozygous mutation in C14orf39 on chromosome 14q23.1.

Identifier: DOID:0112270
Synonyms: SPGF52
Parent terms: is a autosomal recessive disease; is a spermatogenic failure; is a azoospermia
Evidence codes: IEA electronic annotation

Associated genes (2):
- six6os1p.L (six6 opposite strand partial transcript L homeolog): implicated via orthology, IEA based on C14orf39 (Hsa)
- six6os1.S (six6 opposite strand transcript 1 S homeolog): implicated via orthology, IEA based on C14orf39 (Hsa)
